Organism: Drosophila melanogaster
Source: FlyBase phenotype annotations (phenotypic class, or the anatomical structure affected)

Genes whose perturbation gives this phenotype (1):
- acj6 (abnormal chemosensory jump 6): acj6<6> (somatic clone) PMID:17276922

Phenotype: adult antennal lobe projection neuron D adPN
Adult uniglomerular antennal lobe projection neuron from the ad (ALad1) neuroblast lineage whose dendrites mainly innervate antennal lobe glomerulus D. This is the fourth cell type to be generated post-embryonically by neuroblast ALad1 (Yu et al., 2010). There are around three of these per hemisphere, they fasciculate with the medial antennal lobe tract and they are cholinergic (Bates et al., 2020).
Identifier: FBbt:00067355
Synonyms: D adPN; D_adPN
Parent terms: is a secondary neuron; is a adult olfactory projection neuron; is a antennal lobe projection neuron to mushroom body; is a adult antennal lobe projection neuron to lateral horn; is a adult cholinergic neuron; is a adult uniglomerular antennal lobe projection neuron adPN
